# programmed necrotic cell death (GO:0097300)

Organism: Mus musculus
Source: miEAA, GO Annotations indirect mature

microRNAs (9):
- mmu-miR-124-3p
- mmu-miR-143-3p
- mmu-miR-155-5p
- mmu-miR-17-5p
- mmu-miR-1955-3p
- mmu-miR-203-3p
- mmu-miR-301b-3p
- mmu-miR-30e-5p
- mmu-miR-3572-3p
